# microglia

Organism: Homo sapiens
Source: Harmonizome dataset TISSUES Text-mining Tissue Protein Expression Evidence Scores
Set type: tissue
Association: protein-tissue associations from automated text-mining of biomedical literature
Measurement: association by text-mining

The small, non-neural, interstitial cells of mesodermal origin that form part of the supporting structure of the central nervous system. They are of various forms and may have slender branched processes. They are migratory and act as phagocytes to waste products of nerve tissue. (BRENDA Tissue and Enzyme Source Ontology, BTO_0000078)

Genes (658):
AIF1, GFAP, EDA, IL1B, TNF, ITGAM, CX3CR1, CD68, RBFOX3, PTGS2, P2RX7, CCL2, APP, IL6, P2RX4, MBP, TLR4, BDNF, NOS2, MOG, CX3CL1, CASP3, DECR1, TH, CD200,
TREM2, CCR2, CD4, TLR2, HMOX1, CCR5, CCL3, ENTPD5, JUN, PRNP, TSPO, GDNF, SOD2, CD200R1, CXCL10, APOE, CD40, TYROBP, MMP9, PSEN1, TGFB1, IL10, MAPK8, DCX, NES,
IL1A, MYD88, NGF, AKT1, ICAM1, GRN, SYP, S100B, FTL, CCL5, FTH1, TNFRSF1A, SLC1A2, STAT1, CARD17P, GJB6, SIGLEC11, HLA-B, AGER, PPARG, STAT3, CSF1R, CD163, IDE, CNR1,
CSF2, C1QB, DNTT, CTSS, MAP2, MAPK14, CD86, TLR3, NFKBIA, MAPT, IL34, FPR2, ARG1, IDO1, TNFRSF1B, OLIG2, BACE1, HMGB1, SCARB1, AQP4, P2RY6, SLC1A3, CCR3, IL1RN, PTGES,
PTPRC, GALC, SCARB2, PTGS1, CD36, CSF1, EIF2AK3, MMP3, ATF3, TLR9, FOS, PCNA, LGALS3, BAX, CREB1, NLRP3, FGF2, GLUL, MMP12, NFE2L2, NTF3, CXCL12, CTSB, IGF1, IL18,
PLAT, CHAT, CD47, MRC1, CXCR3, MMP2, JAK2, NGFR, CNP, KCNN4, IL1R1, CCL13, SOD1, HLA-E, CXCL2, CXCL1, GJA1, MAPK3, CD40LG, C5AR1, CCL4, RS1, TAT, IL4, MPO,
TLR1, SPP1, SPG7, CNTF, GRM5, CTSD, CR1, ERVW-1, FASLG, PARP1, CCR1, TRPV1, SRC, CD44, S100A9, MAG, ICAM5, GPR18, FN1, PLG, ALOX5, CA4, CYSLTR2, RGS10, IRF1,
LCN2, HSPA4, NOS3, IFNB1, CNR2, CAT, ADCYAP1, NPS, VEGFA, C3, NAGLU, TAC1, CALB1, ACOD1, GLS, LRRK2, CYBB, PLP1, IRF8, MFGE8, CIITA, CCL21, CXCR2, HLA-DRB1, SOCS3,
CLIC1, PVALB, P2RX2, CXCR4, GLS2, ADORA2A, CISH, MARCKSL1, PHYH, RAC3, VCAM1, ALB, OLIG1, MARCKS, RAC1, DUOX2, DUOX1, PTGES2, HAVCR1, CXCL9, RBX1, AXL, JAK1, TIMP1, RELA,
TLR7, OCLN, MTOR, PDGFRB, P2RY2, P2RX1, CTSE, PTPN11, GSK3B, KMO, NRG1, PLD4, SEBOX, CALCA, SYK, CD276, P2RY14, OPRM1, P2RX3, HAAO, CLN6, MME, IL23A, EPOR, C1QA,
CHRNA4, STAT6, ABCD1, GPR55, BCS1L, CASP8, IL13, ITGAX, RETNLB, CYSLTR1, CLDN5, ABHD6, PTGER4, PTPRD, COL25A1, CHGA, PTPN12, IL12B, ACHE, SLC7A11, CRYAB, IRF7, RTN4, GAD1, ADNP,
GRIN2B, GAP43, ENO2, LDLR, CCL7, MARCO, BCL2L1, SEMA3A, NCAN, LYN, IL3, APLNR, RDH8, HLA-C, GPR17, NPC1, MAP2K3, CDK5, VIP, TAP1, HDAC9, PLA2G4A, C5, BEAN1, TARDBP,
ACO1, ATRN, PPARA, TF, PANX1, GAD2, CCR8, MIF, TRPM3, KDM6B, PTGES3, ASS1, ABHD12, CNST, LTA, ACP3, C11orf21, CORT, TP53, CCL8, CCND1, ABCA1, IL16, GPX1, ZNF175,
NINJ1, MBTPS1, TGFB2, AIFM1, PTAFR, CMKLR2, LGALS1, SIRPB1, LYZ, ESR1, CD80, CLU, CST3, NPY, TACR1, S1PR5, FLT1, FOXP3, HIF1A, TJP1, PSEN2, FAAH, SOCS1, NR3C1, TMEM176B,
KCNN3, FCGR1A, IL12RB1, PTPRZ1, NT5E, PTPN6, GRIK1, CFH, CCL4L2, MAPKAPK2, FLYWCH1, CASP9, GLB1, TIMP2, CCL4L1, GJC2, ADAM17, SLC17A7, CSPG4, CYBA, MAP3K13, VWF, VIM, NTF4, HOXB8,
ITGAL, IL2, TNC, RIGI, CA13, SRR, MERTK, IL17A, PTGDS, MMGT1, SORT1, LAMP1, IRF3, H3-7, CSTB, MAP4, NCAM1, CDNF, TYRO3, H3-3A, H3-3B, ESR2, CD46, GRIA4, ANXA5,
TNFSF10, SCN8A, NOD2, EGR1, S100A8, OSTM1, C3AR1, SLC11A2, CXCL8, KCNA5, GBA1, FGFR1, SNCA, BECN1, PGM1, HVCN1, CD55, NEFH, ADORA3, CHIT1, C1R, SIGLEC16, IFNA1, TRPM2, NOX1,
MAOB, CD74, S1PR1, GPX5, IARS1, SDF4, GPX4, HEXA, DES, DDIT3, SLC38A1, MMP24, NDUFB11, FSCN1, ARSA, TSPAN32, CRB1, GAS6, BCL11B, PDE4B, C1S, PRF1, C9orf72, CRH, TNFRSF12A,
GRM2, HMGCR, CXCL16, SLC6A4, PLAU, TFRC, SLC18A2, SARM1, ADCY2, HLA-DPB1, KCNJ10, TMSB4X, B2M, CD33, VIPR1, SYN1, THY1, TNR, PDYN, YWHAQ, PSMC6, CXCR6, ZNF345, CD59, UQCRQ,
SIRT2, TREM1, OSM, PLXNA1, RHO, CCR7, CBLIF, IGKV1-17, CLN3, CLEC7A, GAL, ITGA4, IL36B, RPS6KB1, DDOST, TYK2, ANXA3, SELP, TRNAU1AP, PTPN3, RLBP1, APOD, SMTN, RTN4R, GPRIN3,
FGF1, RAB33B, GPNMB, MAP3K12, MMP15, CAST, NOX4, STAP1, CLN5, FCGR3A, APCS, TRAF6, GRIA1, NOTCH1, CREBBP, SOX2, HCAR2, SPI1, POU4F1, ADAM10, MARK3, HTT, MAP3K11, NLRP1, EPO,
TNFRSF19, CXCL13, SIGIRR, DNAH8, EPHA3, SMUG1, MECP2, CA2, HPGDS, CAV1, INS, IFNGR1, SLC2A1, CIRBP, BDKRB1, ATG5, STAT4, SMAD2, ORC1, MEFV, KCNJ2, DLG4, SNX8, JMJD6, SERPINE1,
IL1R2, RNASEH2A, LAMP2, TLR8, GJD2, IL17RC, TRANK1, EPHA4, KAT5, MOBP, PGF, CDK4, CD34, ATF4, NRP1, RICTOR, CD8A, ATP5F1E, CCR6, NR3C2, MIR146A, KNG1, TFEB, QPCTL, CALM3,
ISG15, CALM2, CALM1, P2RY4, MAPK11, MAP3K5, CTSL, SGSH, CD14, KCNN2, CEBPD, ENTPD1, MMP7, ORAI1, RASAL2, CD1C, NRCAM, TAB1, BCL2, DBN1, RBP3, IFNAR1, P2RY11, PPAN-P2RY11, VEGFB,
NOG, GJB1, NOS1, PPT1, WNT3A, DUSP6, MMP1, TNFAIP3, LINGO2, PAIP1, IFNAR2, TGFB3, SIGLEC1, VAV1, DRD1, FLOT1, F2RL1, CXCR5, HCRT, TLR6, CDC42, BCHE, ATXN3, SST, UBA7,
IL10RA, ICAM2, CCL1, PPIC, RPS6KA5, B4GALT6, HSP90AA1, FAM161A, CXCR1, SCN10A, TAPBP, NLGN1, MAP3K7, ADORA1, MX1, NFAT5, MET, S1PR3, MMP14, PLA2G10, SIRT5, CHCHD4, MED17, P2RY10, FUS,
MMP11, SLC8A2, KYNU, FABP7, WAPL, F2, EDNRB, CA1
